Organism: Dictyostelium discoideum
Source: Gene Ontology annotations
Aspect: molecular function
Evidence codes: IEA electronic annotation; ISS sequence or structural similarity

Genes annotated directly (1):
- fahd1: enables, ISS; IEA

GO term: fumarylpyruvate hydrolase activity
Catalysis of the reaction: fumarylpyruvate + H2O = fumarate + pyruvate + H+.
Identifier: GO:0034545
Parent terms: is a hydrolase activity, acting on carbon-carbon bonds, in ketonic substances
